# Adefovir Dipivoxil

Organism: Homo sapiens
Source: Harmonizome dataset DrugBank Drug Targets
Set type: drug
Association: protein-drug associations by manual literature curation
Measurement: association by literature curation

Genes (9):
- NME1 (NME/NM23 nucleoside diphosphate kinase 1)
- SLC22A6 (solute carrier family 22 member 6)
- SLC22A3 (solute carrier family 22 member 3)
- ABCC4 (ATP binding cassette subfamily C member 4 (PEL blood group))
- SLC22A8 (solute carrier family 22 member 8)
- NME2 (NME/NM23 nucleoside diphosphate kinase 2)
- AK4 (adenylate kinase 4)
- ABCC5 (ATP binding cassette subfamily C member 5)
- AK2 (adenylate kinase 2)

Link: http://www.drugbank.ca/drugs/DB00718
